# neuroblast NB5-5

Organism: Drosophila melanogaster
Source: FlyBase phenotype annotations (phenotypic class, or the anatomical structure affected)

Neuroblast that delaminates at S5 and generates 8-11 large neurons including interneurons and neurosecretory cells (Schmid et al., 1999). In the embryo, one of these cells can be found in each hemisegment from T1-A9 (Birkholz et al., 2013; Urbach et al., 2016). It does not generate a postembryonic lineage and, at least in thoracic segments, it is lost before the end of embryogenesis (Lacin and Truman, 2016).

Genes whose perturbation gives this phenotype (3):
- SoxN (SoxNeuro): SoxN<GA1192> PMID:12183372
- wg (wingless): wg<l-17> PMID:19088087
- hh (hedgehog): hh<19> PMID:8951072

Identifier: FBbt:00001425
Synonyms: lineage NB5-5 neuroblast; neuroblast NB5-5
Parent terms: is a stage 5 neuroblast; is a segmentally-repeated neuroblast
